# glucoside transmembrane transporter activity

Organism: Sus scrofa
Source: Gene Ontology annotations
Aspect: molecular function
Evidence codes: IEA electronic annotation

Enables the transfer of glucosides from one side of a membrane to the other. Glucosides are glycosides in which the sugar group is a glucose residue.

Genes annotated directly (1):
- SLC50A1 (solute carrier family 50 member 1): enables, IEA

Further genes annotated to more specific terms (1):
- SLC5A1 (solute carrier family 5 member 1)

Identifier: GO:0042947
Parent terms: is a carbohydrate derivative transmembrane transporter activity
Child terms with annotated genes: alpha-glucoside transmembrane transporter activity (1)
